# CUX1 (cut like homeobox 1)

Organism: Homo sapiens
Source: ChEA3, Enrichr query co-occurrence library
Content: the 300 genes that most often appear with the factor in gene lists submitted for enrichment analysis

Co-occurring genes (298):
NCOA3, PXDN, FOXP1, IGF1R, NCOR2, HHAT, ZFHX3, ZMIZ1, TRIO, CHD6, GSE1, TRAF3, NFIA, NAV2, LRIG1, BHLHE40, RUNX1, TNS3, ARID1B, AHNAK, LPP, NFIB, DST, FLNB, PIK3R1,
CTDSP2, RERE, CELSR1, MACF1, ARID1A, AKAP13, GNAS, TCF7L2, CREBBP, RREB1, PDPK1, JARID2, ANKRD11, PKN1, APP, HIPK2, EGR1, SMAD3, ATXN1, HOOK1, JUN, KMT2C, ASAP1, PLEC, PRKCSH,
CDK6, DNPEP, PBX1, PLPPR3, HOOK2, FOXO3, SMARCA2, ZMYND8, POLR1G, AUTS2, ANK1, PRKCA, FNDC3B, MBNL1, ABR, MYH9, MRTFA, DPYSL2, MSI2, DNMT3A, NFIC, SYNE2, CHD7, MED13L, DDR2,
ZFP36L1, NOTCH1, AURKB, ARID5B, ANK3, SVIL, ZEB2, PALLD, PITRM1, AGAP1, FOS, PTPRF, UTRN, PTP4A3, LRRFIP1, NR3C1, RORA, TPM1, AFF1, SPTBN1, ITM2C, EGFR, NEDD4L, CELF2, MAD1L1,
PRKCE, WNK1, MYC, BCL11A, EFNA2, NFIX, ABLIM1, HDAC4, ETV6, PDE4D, CD44, CHD9, SMARCA4, LMNA, ACTN1, MEF2C, PRNP, MAP4K4, STAT3, NR2F2, ACTB, MEF2A, TNRC6B, FOSL2, IRS2,
CHD2, KLF6, CHD3, RXRA, NOTCH2, MARCKS, FGFR1, FOXN3, MYO10, PIGU, TSC22D1, BCL6, EXT1, THBS1, TXNIP, TNS1, TCF12, NRIP1, ASPH, SRCAP, ZFP36L2, CTNNB1, TGFBR2, C1D, STAT1,
NFATC1, ECE1, ST3GAL1, NFAT5, ARHGAP26, KAT6B, EP300, SH3PXD2A, FOXK1, RBMS1, BPTF, SOX4, SGK1, PRRC2B, CAMTA1, JUP, DLEC1, DYNC1H1, FYN, IGF2R, BACH2, ITPR2, TEAD1, FAT1, CDKN1A,
FARP1, PRKCB, RARA, FOXO1, RPS6KA2, PTPRK, WDFY3, ITPR1, BCOR, SMAD7, MYOF, KDM5B, CXXC5, GTF2I, PTPRM, EIF4G3, SERPINB8, SULF2, MEIS1, RTN4, COL5A1, MLF2, PTPRD, NDRG1, ATP1B1,
GAS7, FN1, PTK2, ZBTB20, TIAM1, CADM1, EPAS1, IRF2BP2, HIF1A, GSN, CCND1, SYNE1, HNRNPU, PREX1, ABCA1, NRP1, ETS1, NCOR1, AFF3, TCF7L1, IQSEC1, ANXA2, TLE3, PTEN, HIVEP3,
LTBP1, ATP2B4, EPRS1, PDE4DIP, ITGB1, TRPS1, ID2, IQGAP1, CAMK2D, PARD3, MYCBP2, SRRM2, CNKSR3, VEGFA, PKM, NAV1, SORL1, RPTOR, TBL1XR1, PTPRJ, PDLIM5, NF1, SSBP2, FKBP5, TIMP2,
SLC38A1, MECOM, VIM, MTSS1, TNRC18, KLF4, FRMD4A, AGO2, SMIM29, CFLAR, SPEN, HIVEP2, GNPDA1, HUWE1, DUSP12, ALCAM, PLXNB2, PICALM, PRDM16, KMT2E, SND1, ST6GAL1, ITGA6, ELMO1, JUNB,
RHOB, ZEB1, CD9, ABHD2, NIPBL, ADD3, MPRIP, MYH10, ERBIN, SDK1, DIP2C, PSD3, JAK1, NELL2, KIF1B, SATB1, KIAA1217, GALNT2, HSPB1, FGFR2, ZHX2, INPP5A, MTCH1
